GO term: oxidoreductase activity, acting on NAD(P)H
Species: Candidozyma auris
Database: Gene Ontology annotations
Description: Catalysis of an oxidation-reduction (redox) reaction in which NADH or NADPH acts as a hydrogen or electron donor and reduces a hydrogen or electron acceptor.
Identifier: GO:0016651
Parent terms: is a oxidoreductase activity
Child terms with annotated genes: NADH dehydrogenase activity (11); oxidoreductase activity, acting on NAD(P)H as acceptor (1); oxidoreductase activity, acting on NAD(P)H, quinone or similar compound as acceptor (13)
Aspect: molecular function
Evidence codes: IEA electronic annotation

Genes annotated directly: enables, IEA (12):
B9J08_001863, B9J08_002450, B9J08_002759, B9J08_003300, B9J08_003416, CJI97_001428, CJI97_001994, CJI97_002813, CJI97_003194, CJI97_003375, CJI97_003491, CJI97_005438

Further genes annotated to more specific terms (11):
B9J08_003122 B9J08_004753 B9J08_004838 B9J08_004840 B9J08_004941 CJI97_001458 CJI97_001518 CJI97_002072 CJI97_002073 CJI97_002692 CJI97_004699
